# neutral L-amino acid:sodium:chloride symporter activity

Organism: Gallus gallus
Source: Gene Ontology annotations
Aspect: molecular function
Evidence codes: IEA electronic annotation

Enables the transfer of a solute or solutes from one side of a membrane to the other according to the reaction: neutral L-amino acid(out) + Na+(out) + Cl-(out) = neutral L-amino acid(in) + Na+(in)+ Cl-(in).

Genes annotated directly (1):
- SLC6A18 (solute carrier family 6 member 18): enables, IEA

Identifier: GO:0140931
Synonyms: neutral amino acid:sodium:chloride symporter activity
Parent terms: is a amino acid:sodium symporter activity; is a neutral L-amino acid transmembrane transporter activity; is a sodium:chloride symporter activity
